Pathway: Fc Epsilon Receptor I Signaling in Mast Cells
Species: Rattus norvegicus
Database: SMPDB, Enrichment Map gene sets
Identifier: SMP0108224
Note: members projected from human orthologs

Genes (29):
Akt1, Blnk, Csf2, Fcer1a, Fyn, Gab2, Grb2, Hras, Il13, Il4, Inpp5d, Kras, Lat, Lck, Lyn, Map2k1, Map2k2, Map2k7, Mapk1, Mapk8, Ms4a2, Nras, Pik3r1, Plcg1, Prkca,
Rac1, Raf1, Syk, Tnf
